TFAP2A (transcription factor AP-2 alpha) (part 1 of 4)
Homo sapiens, TFLink, small- and large-scale evidence

Targets (13643):
A1BG, A2M, AAAS, AACS, AADAT, AAGAB, AAK1, AAMDC, AAMP, AANAT, AAR2, AARS2, AARSD1, AASDH, AASS, ABAT, ABCA12, ABCA2, ABCA4, ABCA5, ABCA7, ABCB1, ABCB10, ABCB4, ABCB6,
ABCB8, ABCB9, ABCC10, ABCC11, ABCC2, ABCC3, ABCC4, ABCC5, ABCC8, ABCC9, ABCD1, ABCD2, ABCD3, ABCD4, ABCE1, ABCF1, ABCF2, ABCF3, ABCG1, ABCG2, ABCG4, ABHD1, ABHD10, ABHD11, ABHD12,
ABHD12B, ABHD13, ABHD14A, ABHD14A-ACY1, ABHD14B, ABHD15, ABHD16A, ABHD17A, ABHD17B, ABHD17C, ABHD18, ABHD2, ABHD3, ABHD5, ABHD6, ABHD8, ABI1, ABI2, ABITRAM, ABL1, ABL2, ABLIM1, ABLIM2, ABLIM3, ABR,
ABRACL, ABRAXAS1, ABRAXAS2, ABT1, ABTB1, ABTB2, ABTB3, ACAA1, ACAA2, ACACA, ACACB, ACAD10, ACAD11, ACAD8, ACAD9, ACADM, ACADS, ACADSB, ACADVL, ACAN, ACAP1, ACAP2, ACAP3, ACAT1, ACAT2,
ACBD3, ACBD4, ACBD5, ACBD6, ACBD7, ACCS, ACD, ACE, ACER1, ACER2, ACER3, ACHE, ACIN1, ACKR2, ACKR3, ACKR4, ACKR5, ACLY, ACO1, ACO2, ACOT11, ACOT13, ACOT7, ACOT8, ACOT9,
ACOX1, ACOX2, ACOX3, ACOXL, ACP1, ACP2, ACP3, ACP5, ACP6, ACP7, ACRBP, ACRV1, ACSF2, ACSF3, ACSL1, ACSL3, ACSL4, ACSL5, ACSL6, ACSM1, ACSS1, ACSS2, ACSS3, ACTA1, ACTB,
ACTG1, ACTG2, ACTL6A, ACTMAP, ACTN1, ACTN2, ACTN3, ACTN4, ACTR10, ACTR1A, ACTR1B, ACTR2, ACTR3, ACTR3B, ACTR3C, ACTR5, ACTR6, ACTR8, ACTRT2, ACVR1, ACVR1B, ACVR1C, ACVR2B, ACVRL1, ACY1,
ACY3, ACYP1, ACYP2, ADA, ADA2, ADAD2, ADAM10, ADAM11, ADAM12, ADAM15, ADAM17, ADAM19, ADAM22, ADAM23, ADAM28, ADAM29, ADAM32, ADAM33, ADAM8, ADAM9, ADAMTS1, ADAMTS12, ADAMTS14, ADAMTS15, ADAMTS16,
ADAMTS17, ADAMTS18, ADAMTS19, ADAMTS2, ADAMTS20, ADAMTS3, ADAMTS5, ADAMTS6, ADAMTS7, ADAMTS9, ADAMTSL1, ADAMTSL2, ADAMTSL3, ADAMTSL4, ADAMTSL5, ADAP1, ADAP2, ADAR, ADARB1, ADAT1, ADAT2, ADAT3, ADCK1, ADCK2, ADCK5,
ADCY1, ADCY10, ADCY2, ADCY3, ADCY4, ADCY5, ADCY6, ADCY7, ADCY9, ADCYAP1, ADCYAP1R1, ADD1, ADD2, ADD3, ADGB, ADGRA1, ADGRA2, ADGRA3, ADGRB1, ADGRB2, ADGRB3, ADGRD1, ADGRE2, ADGRE3, ADGRE5,
ADGRF2P, ADGRF3, ADGRF5, ADGRG1, ADGRG2, ADGRG3, ADGRG5, ADGRG6, ADGRG7, ADGRL1, ADGRL2, ADGRL3, ADGRV1, ADH1C, ADH5, ADH6, ADHFE1, ADI1, ADIPOQ, ADIPOR1, ADIPOR2, ADIRF, ADISSP, ADK, ADM,
ADM2, ADM5, ADNP, ADNP2, ADO, ADORA1, ADORA2A, ADORA2B, ADPGK, ADPRHL1, ADPRM, ADPRS, ADRA1A, ADRA1B, ADRA1D, ADRA2A, ADRA2B, ADRA2C, ADRB1, ADRM1, ADSL, ADSS1, ADSS2, ADTRP, AEBP1,
AEBP2, AFAP1, AFAP1L1, AFAP1L2, AFDN, AFF1, AFF2, AFF3, AFF4, AFG1L, AFG2A, AFG3L2, AFMID, AFTPH, AGA, AGAP1, AGAP2, AGAP3, AGBL3, AGBL4, AGBL5, AGFG1, AGFG2, AGGF1, AGK,
AGL, AGMO, AGO1, AGO2, AGO3, AGO4, AGPAT1, AGPAT2, AGPAT3, AGPAT4, AGPS, AGR2, AGRN, AGT, AGTPBP1, AGTR1, AGTRAP, AGXT, AHCY, AHCYL1, AHCYL2, AHI1, AHNAK, AHNAK2, AHRR,
AHSA1, AHSA2P, AIF1L, AIFM1, AIFM2, AIFM3, AIG1, AIM2, AIMP1, AIMP2, AIP, AIPL1, AIRIM, AJAP1, AJM1, AJUBA, AK1, AK2, AK3, AK4, AK5, AK6, AK7, AK9, AKAP1,
AKAP10, AKAP11, AKAP12, AKAP13, AKAP17A, AKAP19, AKAP3, AKAP5, AKAP7, AKAP8, AKAP8L, AKAP9, AKIP1, AKIRIN1, AKIRIN2, AKNA, AKNAD1, AKR1A1, AKR1B1, AKR1B15, AKR1C1, AKR1C2, AKR1C3, AKR1C4, AKR1D1,
AKR7A2, AKT1, AKT1S1, AKT2, AKT3, AKTIP, ALAD, ALAS1, ALCAM, ALDH16A1, ALDH18A1, ALDH1A1, ALDH1A2, ALDH1A3, ALDH1B1, ALDH1L1, ALDH2, ALDH3A1, ALDH3A2, ALDH3B1, ALDH3B2, ALDH4A1, ALDH6A1, ALDH7A1, ALDOA,
ALDOC, ALG1, ALG10, ALG10B, ALG11, ALG12, ALG13, ALG1L2, ALG3, ALG5, ALG6, ALG8, ALG9, ALK, ALKAL1, ALKAL2, ALKBH1, ALKBH3, ALKBH4, ALKBH5, ALKBH6, ALKBH7, ALMS1, ALOX12, ALOX12B,
ALOX15, ALOX5, ALOX5AP, ALOXE3, ALPG, ALPK1, ALPK2, ALPL, ALPP, ALS2, ALS2CL, ALX4, ALYREF, AMACR, AMBP, AMBRA1, AMD1, AMDHD1, AMDHD2, AMER3, AMFR, AMH, AMIGO1, AMIGO2, AMMECR1,
AMMECR1L, AMN, AMN1, AMOT, AMOTL1, AMOTL2, AMPD2, AMPD3, AMPH, AMT, AMY2B, AMZ1, AMZ2, ANAPC1, ANAPC10, ANAPC11, ANAPC13, ANAPC15, ANAPC16, ANAPC2, ANAPC4, ANAPC5, ANAPC7, ANG, ANGEL1,
ANGPT1, ANGPT2, ANGPT4, ANGPTL1, ANGPTL2, ANGPTL4, ANGPTL6, ANK1, ANK2, ANK3, ANKAR, ANKDD1A, ANKDD1B, ANKFN1, ANKFY1, ANKH, ANKHD1, ANKHD1-EIF4EBP3, ANKIB1, ANKLE1, ANKLE2, ANKMY1, ANKMY2, ANKRA2, ANKRD1,
ANKRD10, ANKRD11, ANKRD12, ANKRD13A, ANKRD13B, ANKRD13C, ANKRD13C-DT, ANKRD13D, ANKRD16, ANKRD17, ANKRD18A, ANKRD18B, ANKRD2, ANKRD20A4P, ANKRD20A8P, ANKRD22, ANKRD23, ANKRD24, ANKRD26, ANKRD27, ANKRD28, ANKRD31, ANKRD33, ANKRD33B, ANKRD34A,
ANKRD35, ANKRD36, ANKRD36B, ANKRD36C, ANKRD37, ANKRD39, ANKRD40, ANKRD42, ANKRD44, ANKRD46, ANKRD49, ANKRD50, ANKRD53, ANKRD54, ANKRD55, ANKRD6, ANKRD63, ANKRD65, ANKRD9, ANKS1A, ANKS1B, ANKS3, ANKS6, ANKZF1, ANLN,
ANO1, ANO10, ANO2, ANO3, ANO4, ANO5, ANO6, ANO7, ANO8, ANO9, ANOS1, ANP32A, ANP32B, ANP32E, ANPEP, ANTKMT, ANTXR2, ANTXRL, ANXA11, ANXA2, ANXA3, ANXA4, ANXA5, ANXA6, ANXA7,
ANXA8, ANXA9, AOAH, AOPEP, AP1B1, AP1G1, AP1G2, AP1M1, AP1M2, AP1S1, AP1S2, AP1S3, AP2A1, AP2A2, AP2B1, AP2M1, AP2S1, AP3B1, AP3B2, AP3D1, AP3M1, AP3M2, AP3S2, AP4B1, AP4E1,
AP4M1, AP4S1, AP5B1, AP5M1, AP5S1, AP5Z1, APAF1, APBA1, APBA2, APBA3, APBB1, APBB1IP, APBB2, APBB3, APC, APC2, APCDD1, APCDD1L, APEH, APEX1, APEX2, APH1A, APH1B, API5, APIP,
APLF, APLP1, APLP2, APOA1, APOA5, APOB, APOBEC3B, APOBEC3C, APOBEC3D, APOBEC3F, APOBEC3G, APOC1, APOC3, APOE, APOL2, APOL3, APOL6, APOLD1, APOM, APOO, APOOL, APP, APPBP2, APPL1, APPL2,
APRT, APTX, AQP1, AQP11, AQP2, AQP3, AQP4, AQP5, AQP6, AQP7, AQR, AR, ARAP1, ARAP2, ARAP3, ARB2A, ARC, ARCN1, AREG, AREL1, ARF1, ARF3, ARF4, ARF5, ARF6,
ARFGAP1, ARFGAP2, ARFGAP3, ARFGEF1, ARFGEF2, ARFGEF3, ARFIP1, ARFIP2, ARFRP1, ARG2, ARHGAP1, ARHGAP10, ARHGAP12, ARHGAP15, ARHGAP17, ARHGAP18, ARHGAP19, ARHGAP20, ARHGAP21, ARHGAP22, ARHGAP23, ARHGAP24, ARHGAP26, ARHGAP27, ARHGAP28,
ARHGAP29, ARHGAP30, ARHGAP31, ARHGAP32, ARHGAP33, ARHGAP4, ARHGAP40, ARHGAP42, ARHGAP44, ARHGAP45, ARHGAP5, ARHGAP6, ARHGAP8, ARHGAP9, ARHGDIA, ARHGDIB, ARHGDIG, ARHGEF1, ARHGEF10, ARHGEF10L, ARHGEF11, ARHGEF12, ARHGEF16, ARHGEF17, ARHGEF18,
ARHGEF19, ARHGEF2, ARHGEF25, ARHGEF26, ARHGEF28, ARHGEF3, ARHGEF33, ARHGEF37, ARHGEF38, ARHGEF39, ARHGEF4, ARHGEF40, ARHGEF6, ARHGEF7, ARHGEF9, ARID1A, ARID1B, ARID2, ARID3A, ARID3B, ARID4A, ARID4B, ARID5A, ARID5B, ARIH1,
ARIH2, ARIH2OS, ARK2N, ARL1, ARL10, ARL11, ARL13B, ARL14EP, ARL15, ARL16, ARL17A, ARL2BP, ARL3, ARL4A, ARL4C, ARL5A, ARL5B, ARL5C, ARL6, ARL6IP1, ARL6IP4, ARL6IP5, ARL6IP6, ARL8B, ARL9,
ARLN, ARMC1, ARMC10, ARMC12, ARMC2, ARMC3, ARMC5, ARMC6, ARMC7, ARMC8, ARMCX1, ARMCX2, ARMCX3, ARMCX4, ARMCX6, ARMH1, ARMH3, ARMH4, ARNT, ARNT2, ARPC1A, ARPC1B, ARPC2, ARPC3, ARPC4,
ARPC4-TTLL3, ARPC5, ARPC5L, ARPIN, ARPIN-AP3S2, ARPP19, ARRB1, ARRB2, ARRDC1, ARRDC2, ARRDC3, ARRDC4, ARSA, ARSB, ARSD, ARSF, ARSG, ARSJ, ARSK, ARSL, ART1, ART5, ARTN, ARV1, ARVCF,
ARX, ASAH1, ASAH2B, ASAP1, ASAP2, ASAP3, ASB1, ASB13, ASB15, ASB16, ASB18, ASB5, ASB6, ASB7, ASB8, ASB9, ASCC1, ASCC2, ASCC3, ASCL2, ASCL4, ASDURF, ASF1A, ASF1B, ASGR1,
ASH1L, ASH2L, ASIC1, ASIC2, ASIC3, ASIC4, ASL, ASMTL, ASNS, ASNSD1, ASPA, ASPG, ASPHD1, ASPHD2, ASPM, ASPN, ASPNAT, ASPSCR1, ASRGL1, ASS1, ASTE1, ASTL, ASTN2, ASXL1, ASXL3,
ASZ1, ATAD1, ATAD2, ATAD2B, ATAD3A, ATAD3B, ATAD5, ATAT1, ATE1, ATF1, ATF2, ATF3, ATF4, ATF5, ATF6, ATF6B, ATF7, ATF7-NPFF, ATF7IP, ATF7IP2, ATG10, ATG101, ATG12, ATG13, ATG16L1,
ATG16L2, ATG2A, ATG3, ATG4A, ATG4B, ATG4C, ATG4D, ATG5, ATG7, ATG9A, ATG9B, ATIC, ATL1, ATL2, ATL3, ATM, ATMIN, ATN1, ATOH1, ATOH8, ATOSA, ATOSB, ATP10A, ATP10B, ATP10D,
ATP11A, ATP11C, ATP12A, ATP13A1, ATP13A2, ATP13A3, ATP13A4, ATP1A1, ATP1A2, ATP1A3, ATP1B1, ATP1B3, ATP23, ATP2A1, ATP2A2, ATP2A3, ATP2B1, ATP2B2, ATP2C1, ATP2C2, ATP4A, ATP5F1A, ATP5F1B, ATP5F1C, ATP5F1D,
ATP5F1E, ATP5IF1, ATP5MC1, ATP5MC2, ATP5ME, ATP5MF, ATP5MF-PTCD1, ATP5MG, ATP5MJ, ATP5PB, ATP5PD, ATP5PF, ATP5PO, ATP6AP1, ATP6AP1L, ATP6AP2, ATP6V0A1, ATP6V0A4, ATP6V0B, ATP6V0C, ATP6V0D1, ATP6V0E1, ATP6V0E2, ATP6V1A, ATP6V1B1,
ATP6V1B2, ATP6V1C1, ATP6V1D, ATP6V1E2, ATP6V1G1, ATP6V1G2, ATP6V1G2-DDX39B, ATP6V1H, ATP7A, ATP7B, ATP8A2, ATP8B1, ATP8B2, ATP8B3, ATP9A, ATP9B, ATPAF1, ATPAF2, ATPSCKMT, ATR, ATRAID, ATRIP, ATRN, ATRNL1, ATXN1,
ATXN10, ATXN1L, ATXN2, ATXN2L, ATXN3, ATXN7, ATXN7L1, ATXN7L2, ATXN7L3, AUH, AUNIP, AUP1, AURKA, AURKAIP1, AURKB, AUTS2, AVEN, AVIL, AVL9, AVP, AVPI1, AVPR1A, AVPR2, AXDND1, AXIN1,
AXIN2, AXL, AZI2, AZIN1, AZIN2, AZU1, B2M, B3GALNT1, B3GALNT2, B3GALT5, B3GALT6, B3GAT1, B3GAT2, B3GAT3, B3GLCT, B3GNT2, B3GNT4, B3GNT5, B3GNT8, B4GALNT1, B4GALNT2, B4GALNT3, B4GALNT4, B4GALT1, B4GALT2,
B4GALT3, B4GALT4, B4GALT5, B4GALT6, B4GALT7, B4GAT1, B9D1, B9D2, BAALC, BABAM1, BABAM2, BACE1, BACE2, BACH1, BACH2, BAD, BAG1, BAG3, BAG4, BAG5, BAG6, BAHCC1, BAHD1, BAIAP2, BAIAP2L1,
BAIAP2L2, BAIAP3, BAK1, BAMBI, BANF1, BANF2, BANK1, BANP, BAP1, BAP18, BARD1, BARHL1, BARX2, BASP1, BATF, BATF2, BATF3, BAX, BAZ1A, BAZ1B, BAZ2A, BAZ2B, BBC3, BBIP1, BBLN,
BBOF1, BBOX1, BBS1, BBS10, BBS12, BBS2, BBS4, BBS7, BBS9, BBX, BCAM, BCAN, BCAP29, BCAP31, BCAR1, BCAR3, BCAS1, BCAS2, BCAS3, BCAS4, BCAT1, BCAT2, BCCIP, BCDIN3D, BCKDHA,
BCKDHB, BCKDK, BCL10, BCL11A, BCL11B, BCL2, BCL2L1, BCL2L11, BCL2L12, BCL2L13, BCL2L14, BCL2L2, BCL3, BCL6, BCL6B, BCL7A, BCL7B, BCL7C, BCL9, BCL9L, BCLAF1, BCO2, BCOR, BCORL1, BCR,
BCS1L, BDH1, BDH2, BDKRB1, BDKRB2, BDNF, BDP1, BEAN1, BECN1, BEGAIN, BEND3, BEND4, BEND5, BEND6, BEST1, BEST3, BEST4, BET1, BET1L, BEX2, BEX3, BEX5, BFAR, BFSP1, BFSP2,
BGN, BHLHA15, BHLHA9, BHLHE23, BHLHE40, BHLHE41, BICD1, BICD2, BICDL1, BICDL2, BICRA, BICRAL, BIN1, BIN2, BIN3, BIRC2, BIRC3, BIRC5, BIRC6, BIRC7, BIVM, BKGD, BLACE, BLCAP, BLK,
BLM, BLMH, BLOC1S1, BLOC1S2, BLOC1S4, BLOC1S5, BLOC1S5-TXNDC5, BLOC1S6, BLTP1, BLTP2, BLTP3A, BLTP3B, BLVRA, BLVRB, BLZF1, BMAL1, BMAL2, BMERB1, BMF, BMI1, BMP1, BMP2, BMP2K, BMP4, BMP6,
BMP7, BMP8A, BMPER, BMPR1A, BMPR1B, BMPR2, BMS1, BNC1, BNC2, BNIP1, BNIP2, BNIP3, BNIP3L, BNIPL, BOC, BOD1, BOD1L1, BOLA1, BOLA3, BOP1, BORA, BORCS5, BORCS8, BPGM, BPHL,
BPIFB4, BPNT2, BPTF, BRAF, BRAP, BRAT1, BRCA1, BRCA2, BRCC3, BRD1, BRD10, BRD2, BRD3, BRD3OS, BRD4, BRD7, BRD8, BRD9, BRF1, BRF2, BRI3, BRICD5, BRINP2, BRIP1, BRIX1,
BRK1, BRME1, BRMS1, BRMS1L, BROX, BRPF1, BRPF3, BRS3, BRSK1, BRSK2, BRWD1, BSCL2, BSDC1, BSG, BSN, BSND, BST1, BST2, BSX, BTBD1, BTBD10, BTBD17, BTBD19, BTBD2, BTBD3,
BTBD6, BTBD7, BTBD8, BTBD9, BTC, BTD, BTF3L4, BTG1, BTG2, BTG3, BTG4, BTK, BTN1A1, BTNL9, BTRC, BUB1, BUB1B, BUB3, BUD13, BUD23, BUD31, BYSL, BZW1, BZW2, C10orf105,
C10orf143, C10orf53, C10orf55, C10orf62, C10orf67, C10orf71, C10orf90, C11orf24, C11orf52, C11orf65, C11orf68, C11orf71, C11orf86, C11orf96, C11orf98, C12orf42, C12orf43, C12orf56, C12orf57, C12orf76, C13orf46, C14orf119, C14orf132, C14orf180, C14orf93,
C15orf40, C15orf61, C16orf46, C16orf86, C16orf89, C16orf95, C17orf100, C17orf113, C17orf58, C17orf67, C17orf75, C18orf21, C18orf32, C18orf54, C19orf12, C19orf25, C19orf33, C19orf38, C19orf44, C19orf47, C19orf48P, C19orf53, C19orf67, C19orf81, C1D,
C1GALT1, C1GALT1C1, C1orf105, C1orf116, C1orf122, C1orf159, C1orf167, C1orf185, C1orf198, C1orf21, C1orf210, C1orf216, C1orf226, C1orf232, C1orf35, C1orf50, C1orf52, C1orf53, C1orf56, C1orf74, C1orf94, C1QA, C1QB, C1QBP, C1QC,
C1QL1, C1QL4, C1QTNF1, C1QTNF12, C1QTNF2, C1QTNF6, C1QTNF7, C1QTNF9, C1QTNF9B, C1RL, C2, C20orf141, C20orf203, C20orf204, C20orf96, C21orf58, C21orf91, C22orf15, C22orf23, C22orf31, C22orf39, C2CD2, C2CD2L, C2CD3, C2CD4C,
C2CD4D, C2CD5, C2orf15, C2orf42, C2orf68, C2orf69, C2orf72, C2orf76, C2orf80, C2orf81, C2orf92, C3, C3orf18, C3orf38, C3orf52, C3orf62, C3orf70, C4BPB, C4orf33, C4orf36, C4orf46, C4orf54, C5AR1, C5AR2, C5orf15,
C5orf24, C5orf34, C5orf63, C5orf67, C6orf120, C6orf132, C6orf136, C6orf141, C6orf47, C6orf52, C6orf62, C7orf25, C7orf33, C8G, C8orf34, C8orf44, C8orf58, C8orf76, C8orf82, C9, C9orf152, C9orf40, C9orf43, C9orf50, C9orf72,
C9orf85, CA1, CA10, CA11, CA12, CA13, CA14, CA2, CA4, CA5B, CA7, CA8, CA9, CAAP1, CAB39, CAB39L, CABCOCO1, CABIN1, CABLES1, CABLES2, CABP1, CABP4, CABP7, CABYR, CACFD1,
CACHD1, CACNA1A, CACNA1B, CACNA1C, CACNA1D, CACNA1E, CACNA1G, CACNA1H, CACNA1I, CACNA1S, CACNA2D1, CACNA2D2, CACNA2D4, CACNB1, CACNB2, CACNB3, CACNG2, CACNG6, CACNG8, CACTIN, CACUL1, CACYBP, CAD, CADM1, CADM3,
CADM4, CADPS, CADPS2, CAGE1, CALB1, CALB2, CALCA, CALCOCO1, CALCOCO2, CALCR, CALD1, CALHM1, CALHM2, CALHM3, CALHM4, CALHM6, CALM1, CALM2, CALM3, CALML5, CALML6, CALN1, CALR, CALR3, CALY,
CAMK1, CAMK1D, CAMK2A, CAMK2B, CAMK2D, CAMK2G, CAMK2N1, CAMK4, CAMKK1, CAMKK2, CAMKMT, CAMKV, CAMLG, CAMP, CAMSAP1, CAMSAP2, CAMSAP3, CAMTA1, CAMTA2, CAND1, CANT1, CANX, CAP1, CAP2, CAPG,
CAPN1, CAPN10, CAPN11, CAPN12, CAPN13, CAPN14, CAPN15, CAPN2, CAPN3, CAPN5, CAPN6, CAPN7, CAPN8, CAPNS1, CAPRIN1, CAPRIN2, CAPS, CAPS2, CAPZA1, CAPZA2, CAPZB, CARD10, CARD11, CARD14, CARD19,
CARD8, CARD9, CARF, CARHSP1, CARINH, CARM1, CARMIL1, CARMIL2, CARMIL3, CARNMT1, CARNS1, CARS1, CARS2, CARTPT, CASC3, CASD1, CASKIN1, CASKIN2, CASP2, CASP3, CASP6, CASP7, CASP8, CASP9, CAST,
CASTOR1, CASTOR3P, CASZ1, CAT, CATIP, CATSPERD, CATSPERG, CATSPERQ, CATSPERZ, CAV1, CAV2, CAV3, CAVIN3, CBFA2T2, CBFA2T3, CBFB, CBL, CBLB, CBLIF, CBLL1, CBLN1, CBLN3, CBR4, CBS, CBX1,
CBX2, CBX3, CBX4, CBX5, CBX6, CBX7, CBX8, CBY3, CC2D1A, CC2D1B, CC2D2A, CC2D2B, CCAR1, CCAR2, CCBE1, CCDC102A, CCDC102B, CCDC106, CCDC107, CCDC110, CCDC112, CCDC116, CCDC117, CCDC12, CCDC120,
CCDC121, CCDC122, CCDC124, CCDC125, CCDC126, CCDC127, CCDC13, CCDC134, CCDC136, CCDC137, CCDC138, CCDC14, CCDC140, CCDC142, CCDC144NL, CCDC146, CCDC148, CCDC149, CCDC15, CCDC150, CCDC152, CCDC154, CCDC157, CCDC159, CCDC160,
CCDC169, CCDC17, CCDC170, CCDC171, CCDC174, CCDC175, CCDC177, CCDC178, CCDC18, CCDC180, CCDC183, CCDC184, CCDC186, CCDC187, CCDC190, CCDC191, CCDC192, CCDC24, CCDC25, CCDC28A, CCDC28A-AS1, CCDC28B, CCDC3, CCDC30, CCDC32,
CCDC33, CCDC34, CCDC38, CCDC39, CCDC40, CCDC42, CCDC43, CCDC47, CCDC51, CCDC57, CCDC59, CCDC6, CCDC61, CCDC62, CCDC66, CCDC68, CCDC69, CCDC7, CCDC71, CCDC71L, CCDC73, CCDC74B, CCDC77, CCDC78, CCDC8,
CCDC81, CCDC82, CCDC83, CCDC85A, CCDC85B, CCDC85C, CCDC86, CCDC87, CCDC88A, CCDC88B, CCDC88C, CCDC9, CCDC90B, CCDC91, CCDC92, CCDC97, CCDC9B, CCER2, CCKBR, CCL17, CCL2, CCL28, CCL3, CCL5, CCM2,
CCM2L, CCN1, CCN2, CCN3, CCN4, CCN5, CCNA1, CCNA2, CCNB1, CCNC, CCND1, CCND2, CCND3, CCNDBP1, CCNE1, CCNE2, CCNF, CCNG1, CCNG2, CCNH, CCNI, CCNI2, CCNJ, CCNJL, CCNK,
CCNL1, CCNL2, CCNO, CCNP, CCNQ, CCNT1, CCNT2, CCNY, CCNYL1, CCP110, CCPG1, CCR10, CCR3, CCS, CCSAP, CCSER2, CCT3, CCT4, CCT5, CCT6A, CCT6B, CCT7, CCT8, CCZ1, CCZ1B,
CD109, CD151, CD163L1, CD164, CD164L2, CD200, CD200R1, CD209, CD22, CD247, CD248, CD274, CD276, CD28, CD2AP, CD2BP2, CD300A, CD300LD, CD300LG, CD320, CD34, CD36, CD37, CD4, CD44,
CD46, CD47, CD52, CD55, CD58, CD59, CD6, CD63, CD68, CD7, CD72, CD79A, CD79B, CD81, CD82, CD83, CD8A, CD9, CD99, CD99L2, CDADC1, CDAN1, CDC123, CDC14A, CDC14B,
CDC16, CDC20, CDC20B, CDC23, CDC25A, CDC25B, CDC25C, CDC26, CDC27, CDC34, CDC37, CDC40, CDC42, CDC42BPA, CDC42BPB, CDC42BPG, CDC42EP1, CDC42EP2, CDC42EP3, CDC42EP4, CDC42EP5, CDC42SE1, CDC42SE2, CDC45, CDC50A,
CDC50B, CDC73, CDCA2, CDCA3, CDCA4, CDCA5, CDCA7, CDCA7L, CDCA8, CDCP2, CDH1, CDH10, CDH11, CDH15, CDH17, CDH2, CDH20, CDH22, CDH23, CDH24, CDH26, CDH3, CDH5, CDH7, CDH8,
CDHR2, CDHR3, CDHR5, CDIP1, CDIPT, CDK1, CDK10, CDK11A, CDK11B, CDK12, CDK13, CDK14, CDK15, CDK16, CDK17, CDK18, CDK19, CDK2, CDK20, CDK2AP1, CDK2AP2, CDK3, CDK4, CDK5, CDK5R1,
CDK5RAP1, CDK5RAP2, CDK5RAP3, CDK6, CDK8, CDK9, CDKAL1, CDKL1, CDKL2, CDKL3, CDKL5, CDKN1A, CDKN1B, CDKN1C, CDKN2A, CDKN2AIP, CDKN2B, CDKN2C, CDKN2D, CDKN3, CDNF, CDO1, CDON, CDPF1, CDR2,
CDR2L, CDS1, CDS2, CDT1, CDV3, CDX1, CDX2, CDYL, CDYL2, CEACAM1, CEACAM19, CEACAM20, CEACAM21, CEACAM5, CEACAM7, CEACAM8, CEBPA, CEBPE, CEBPG, CEBPZ, CECR2, CEL, CELF1, CELF2, CELF3,
CELF4, CELF5, CELF6, CELSR1, CELSR2, CELSR3, CEMIP, CEMIP2, CEMP1, CENATAC, CEND1, CENPA, CENPB, CENPBD1P, CENPC, CENPE, CENPF, CENPI, CENPL, CENPM, CENPN, CENPO, CENPP, CENPQ, CENPS,
CENPS-CORT, CENPT, CENPU, CENPV, CENPW, CENPX, CEP104, CEP112, CEP120, CEP128, CEP131, CEP135, CEP15, CEP152, CEP162, CEP164, CEP170, CEP170B, CEP19, CEP20, CEP250, CEP290, CEP295, CEP295NL, CEP350,
CEP41, CEP43, CEP44, CEP55, CEP57, CEP57L1, CEP63, CEP70, CEP76, CEP78, CEP83, CEP85, CEP89, CEP95, CEPT1, CERCAM, CERK, CERKL, CERS2, CERS4, CERS5, CERS6, CERT1, CES1, CES5A,
CETN2, CETN3, CETP, CFAP100, CFAP119, CFAP144, CFAP161, CFAP184, CFAP20, CFAP206, CFAP20DC, CFAP210, CFAP221, CFAP251, CFAP263, CFAP276, CFAP298, CFAP298-TCP10L, CFAP299, CFAP36, CFAP410, CFAP418, CFAP43, CFAP45, CFAP46,
CFAP47, CFAP52, CFAP53, CFAP54, CFAP57, CFAP58, CFAP61, CFAP65, CFAP68, CFAP69, CFAP73, CFAP74, CFAP77, CFAP90, CFAP91, CFAP92, CFAP96, CFAP97, CFAP97D1, CFAP99, CFB, CFD, CFDP1, CFL1, CFL2,
CFLAR, CFTR, CGA, CGAS, CGB2, CGB3, CGB7, CGGBP1, CGN, CGNL1, CGREF1, CGRRF1, CH25H, CHAC1, CHADL, CHAF1A, CHAMP1, CHAT, CHCHD1, CHCHD10, CHCHD2, CHCHD3, CHCHD4, CHCHD5, CHCHD6,
CHCHD7, CHCT1, CHD1, CHD1L, CHD2, CHD3, CHD4, CHD5, CHD6, CHD7, CHD8, CHD9, CHDH, CHEK1, CHEK2, CHERP, CHFR, CHGA, CHGB, CHI3L1, CHI3L2, CHIC2, CHID1, CHIT1, CHKA,
CHKB, CHKB-CPT1B, CHLSN, CHML, CHMP1A, CHMP1B, CHMP2A, CHMP3, CHMP4A, CHMP4B, CHMP4C, CHMP5, CHMP6, CHMP7, CHN1, CHN2, CHODL, CHORDC1, CHP1, CHP2, CHPF, CHPT1, CHRAC1, CHRD, CHRDL1,
CHRM1, CHRM3, CHRNA1, CHRNA10, CHRNA2, CHRNA3, CHRNA4, CHRNA5, CHRNA6, CHRNA7, CHRNB1, CHRNB4, CHRNG, CHST1, CHST10, CHST11, CHST12, CHST14, CHST15, CHST2, CHST3, CHST6, CHST8, CHST9, CHSY1,
CHSY3, CHTF18, CHTF8, CHTOP, CHUK, CHURC1, CHURC1-FNTB, CIAO1, CIAO2A, CIAO3, CIAPIN1, CIART, CIB1, CIB2, CIB4, CIBAR1, CIC, CIDEA, CIDEB, CIITA, CILK1, CILP, CILP2, CIMAP1C, CIMAP1D,
CIMIP1, CIMIP2A, CIMIP2C, CIMIP4, CIMIP5, CINP, CIP2A, CIPC, CIRBP, CIRSR, CISD1, CISD2, CISD3, CISH, CIT, CITED1, CITED2, CITED4, CIZ1, CKAP2, CKAP2L, CKAP5, CKB, CKLF, CKLF-CMTM1,
CKM, CKMT2, CKS1B, CKS2, CLASP1, CLASP2, CLASRP, CLBA1, CLCA2, CLCF1, CLCN1, CLCN2, CLCN3, CLCN4, CLCN6, CLCN7, CLCNKA, CLCNKB, CLDN1, CLDN10, CLDN11, CLDN12, CLDN14, CLDN15, CLDN16,
CLDN19, CLDN22, CLDN24, CLDN3, CLDN4, CLDN5, CLDN6, CLDN7, CLDND1, CLDND2, CLEC11A, CLEC16A, CLEC18A, CLEC19A, CLEC1A, CLEC1B, CLEC2D, CLEC2L, CLEC3B, CLEC9A, CLGN, CLHC1, CLIC1, CLIC3, CLIC4,
CLIC5, CLIC6, CLINT1, CLIP1, CLIP2, CLIP3, CLIP4, CLK1, CLK2, CLK3, CLMB, CLN3, CLN5, CLN6, CLN8, CLNS1A, CLOCK, CLP1, CLPB, CLPP, CLPSL2, CLPTM1, CLPTM1L, CLPX, CLRN1,
CLSPN, CLSTN1, CLSTN2, CLSTN3, CLTA, CLTB, CLTC, CLTCL1, CLU, CLUH, CLUL1, CLVS1, CLXN, CLYBL, CMBL, CMC1, CMC2, CMC4, CMIP, CMKLR1, CMKLR2, CMPK2, CMSS1, CMTM3, CMTM4,
CMTM6, CMTM7, CMTR1, CMTR2, CNBD2, CNBP, CNDP2, CNEP1R1, CNGA1, CNGA3, CNGA4, CNGB1, CNIH1, CNIH2, CNIH3, CNIH4, CNKSR1, CNKSR3, CNMD, CNN1, CNN2, CNN3, CNNM2, CNNM3, CNNM4,
CNOT1, CNOT10, CNOT11, CNOT12, CNOT2, CNOT3, CNOT4, CNOT6, CNOT6L, CNOT7, CNOT8, CNOT9, CNP, CNPPD1, CNPY1, CNPY2, CNPY4, CNR1, CNRIP1, CNST, CNTD1, CNTF, CNTFR, CNTLN, CNTN1,
CNTN2, CNTN4, CNTNAP1, CNTNAP2, CNTNAP5, CNTRL, CNTROB, COA1, COA3, COA4, COA5, COA8, COASY, COBL, COBLL1, COCH, COG1, COG3, COG4, COG5, COG6, COG7, COG8, COIL, COL11A1,
COL11A2, COL12A1, COL13A1, COL14A1, COL16A1, COL17A1, COL18A1, COL19A1, COL1A1, COL1A2, COL20A1, COL21A1, COL24A1, COL25A1, COL26A1, COL27A1, COL2A1, COL4A1, COL4A2, COL4A3, COL4A4, COL5A1, COL6A1, COL6A2, COL6A3,
COL7A1, COL8A1, COL8A2, COL9A1, COL9A2, COL9A3, COLEC11, COLEC12, COLGALT1, COLGALT2, COLQ, COMMD1, COMMD10, COMMD2, COMMD3, COMMD3-BMI1, COMMD4, COMMD5, COMMD6, COMMD7, COMMD8, COMMD9, COMP, COMT, COMTD1,
COP1, COPB2, COPE, COPG1, COPG2, COPRS, COPS2, COPS3, COPS4, COPS5, COPS6, COPS7A, COPS7B, COPS8, COPS9, COPZ1, COPZ2, COQ10A, COQ10B, COQ2, COQ4, COQ5, COQ6, COQ7, COQ8A,
COQ8B, COQ9, CORIN, CORO1A, CORO1B, CORO1C, CORO2A, CORO2B, CORO6, CORO7, CORO7-PAM16, COTL1, COX10, COX14, COX16, COX17, COX18, COX19, COX20, COX4I1, COX5A, COX5B, COX6A1, COX6B2, COX7A2,
COX7A2L, COX7C, COX8A, COXFA4, COXFA4L2, COXFA4L3, CP, CPA1, CPA4, CPA5, CPAMD8, CPAP, CPD, CPE, CPEB2, CPEB3, CPEB4, CPED1, CPLANE1, CPLANE2, CPLX2, CPLX3, CPNE1, CPNE2, CPNE3,
CPNE4, CPNE5, CPNE7, CPNE8, CPNE9, CPOX, CPPED1, CPQ, CPS1, CPSF1, CPSF2, CPSF3, CPSF4, CPSF4L, CPSF6, CPSF7, CPT1A, CPT1B, CPT1C, CPT2, CPTP, CPVL, CPZ, CR1L, CR2,
CRABP1, CRABP2, CRACD, CRACDL, CRACR2A, CRACR2B, CRADD, CRAMP1, CRAT, CRB1, CRB2, CRB3, CRBN, CREB1, CREB3, CREB3L1, CREB3L2, CREB3L3, CREB3L4, CREB5, CREBBP, CREBL2, CREBRF, CREBZF, CREG2,
CRELD1, CRELD2, CREM, CRHBP, CRHR1, CRHR2, CRIM1, CRIP1, CRIP2, CRIP3, CRIPAK, CRIPT, CRISPLD1, CRISPLD2, CRK, CRKL, CRLF1, CRLF2, CRLS1, CRMP1, CRNKL1, CROCC, CROCC2, CROT, CRPPA,
CRTAC1, CRTAP, CRTC1, CRTC2, CRTC3, CRX, CRY1, CRY2, CRYAB, CRYBA1, CRYBA2, CRYBG1, CRYBG2, CRYBG3, CRYGN, CRYL1, CRYM, CRYZ, CRYZL1, CS, CSAD, CSDC2, CSDE1, CSF1, CSF2RB,
CSF3R, CSGALNACT1, CSGALNACT2, CSH1, CSH2, CSHL1, CSK, CSKMT, CSMD1, CSMD2, CSMD3, CSNK1A1, CSNK1D, CSNK1E, CSNK1G1, CSNK1G2, CSNK1G3, CSNK2A2, CSNK2B, CSPG4, CSPG5, CSPP1, CSRNP1, CSRNP2, CSRNP3,
CSRP1, CSRP2, CST3, CST9, CSTA, CSTB, CSTF1, CSTF2, CSTF3, CSTPP1, CT62, CTBP1, CTBP2, CTBS, CTC1, CTCF, CTCFL, CTDNEP1, CTDP1, CTDSP1, CTDSP2, CTDSPL, CTDSPL2, CTF1, CTH,
CTHRC1, CTIF, CTNNA1, CTNNA2, CTNNAL1, CTNNB1, CTNNBIP1, CTNNBL1, CTNND1, CTNND2, CTNS, CTPS1, CTR9, CTRB1, CTRB2, CTSA, CTSB, CTSC, CTSD, CTSE, CTSF, CTSH, CTSK, CTSL, CTSV,
CTSZ, CTTN, CTTNBP2, CTTNBP2NL, CTU1, CTU2, CTXN1, CTXN2, CTXND1, CUEDC1, CUEDC2, CUL1, CUL2, CUL3, CUL4A, CUL4B, CUL5, CUL7, CUL9, CUTA, CUX1, CWC15, CWC22, CWC25, CWC27,
CWF19L1, CX3CL1, CXADR, CXCL1, CXCL12, CXCL16, CXCL3, CXCL5, CXCL8, CXCR1, CXCR4, CXorf38, CXorf58, CXXC1, CXXC4, CXXC5, CYB561, CYB561A3, CYB561D1, CYB561D2, CYB5A, CYB5B, CYB5D1, CYB5D2, CYB5R1,
CYB5R2, CYB5R3, CYB5R4, CYB5R5, CYBA, CYBRD1, CYC1, CYCS, CYFIP1, CYFIP2, CYGB, CYLD, CYP11A1, CYP1A1, CYP1B1, CYP20A1, CYP24A1, CYP26A1, CYP26B1, CYP27B1, CYP27C1, CYP2E1, CYP2J2, CYP2R1, CYP2S1,
CYP2U1, CYP2W1, CYP39A1, CYP3A4, CYP3A43, CYP46A1, CYP4B1, CYP4F11, CYP4F22, CYP4F3, CYP4V2, CYP51A1, CYP7B1, CYREN, CYRIA, CYSLTR2, CYSRT1, CYSTM1, CYTH1, CYTH2, CYTH3, CYTH4, CZIB, D2HGDH, DAAM1,
DAAM2, DAB1, DAB2, DAB2IP, DACT1, DACT3, DAG1, DAGLA, DAGLB, DALRD3, DAND5, DAO, DAP, DAP3, DAPK1, DAPK2, DAPK3, DAPP1, DARS1, DARS2, DAXX, DAZAP1, DAZAP2, DBF4, DBF4B,
DBH, DBI, DBN1, DBNDD1, DBNDD2, DBNL, DBP, DBT, DBX1, DBX2, DCAF1, DCAF11, DCAF12, DCAF13, DCAF15, DCAF16, DCAF17, DCAF4, DCAF5, DCAF6, DCAF7, DCAF8, DCAKD, DCBLD1, DCBLD2,
DCC, DCDC2B, DCHS1, DCK, DCLK1, DCLK2, DCLRE1A, DCLRE1B, DCN, DCP1A, DCP1B, DCPS, DCST2, DCTD, DCTN1, DCTN3, DCTN6, DCTPP1, DCUN1D2, DCUN1D3, DCUN1D4, DCUN1D5, DCXR, DDAH2, DDB1,
DDB2, DDC, DDHD1, DDHD2, DDIAS, DDIT3, DDIT4, DDIT4L, DDR1, DDR2, DDRGK1, DDX1, DDX10, DDX11, DDX17, DDX18, DDX19A, DDX19B, DDX20, DDX23, DDX24, DDX25, DDX27, DDX28, DDX31,
DDX39A, DDX39B, DDX3X, DDX41, DDX42, DDX47, DDX49, DDX5, DDX50, DDX51, DDX52, DDX54, DDX55, DDX56, DDX59, DDX6, DDX60L, DEAF1, DECR1, DECR2, DEDD, DEDD2, DEF6, DEF8, DEFB104A,
DEFB134, DEGS1, DEK, DELEC1, DEMA1, DENND10, DENND11, DENND1A, DENND1B, DENND1C, DENND2A, DENND2B, DENND2C, DENND2D, DENND3, DENND4A, DENND4B, DENND4C, DENND5B, DENND6A, DENND6B, DENR, DEPDC1, DEPDC1B, DEPDC4,
DEPDC5, DEPDC7, DEPP1, DEPTOR, DERA, DERL1, DERL2, DERL3, DERPC, DES, DESI1, DESI2, DET1, DEXI, DFFA, DFFB, DGAT1, DGAT2, DGAT2L6, DGCR2, DGCR6L, DGCR8, DGKA, DGKD, DGKE,
DGKG, DGKH, DGKI, DGKK, DGKQ, DGKZ, DGLUCY, DGUOK, DHCR24, DHCR7, DHDDS, DHDH, DHFR, DHFR2, DHODH, DHPS, DHRS1, DHRS11, DHRS12, DHRS13, DHRS2, DHRS3, DHRS4, DHRS4L2, DHRS7,
DHRS9, DHRSX, DHTKD1, DHX15, DHX16, DHX29, DHX30, DHX33, DHX34, DHX35, DHX36, DHX40, DHX57, DHX58, DHX8, DHX9, DIABLO, DIAPH1, DIAPH2, DIAPH3, DICER1, DIDO1, DIMT1, DIO1, DIO3,
DIP2A, DIP2B, DIP2C, DIPK1A, DIPK1B, DIPK1C, DIPK2A, DIRAS2, DIS3, DIS3L, DIS3L2, DISC1, DISP1, DISP2, DISP3, DIXDC1, DKC1, DKK1, DKK2, DKK3, DKKL1, DLAT, DLC1, DLEC1, DLEU1,
DLEU7, DLG1, DLG2, DLG3, DLG4, DLG5, DLGAP1, DLGAP2, DLGAP4, DLGAP5, DLK1, DLL1, DLL3, DLL4, DLST, DLX1, DLX3, DLX4, DLX5, DLX6, DMAC2L, DMAP1, DMC1, DMD, DMGDH,
DMKN, DMPK, DMRT1, DMRT2, DMRT3, DMRTA1, DMRTA2, DMTF1, DMTN, DMWD, DMXL1, DMXL2, DNAAF1, DNAAF10, DNAAF19, DNAAF2, DNAAF3, DNAAF4, DNAAF5, DNAAF8, DNAAF9, DNAH10, DNAH11, DNAH14, DNAH17,
DNAH2, DNAH3, DNAH5, DNAH7, DNAH9, DNAI1, DNAI3, DNAI4, DNAI7, DNAJA1, DNAJA2, DNAJA3, DNAJA4, DNAJB1, DNAJB11, DNAJB12, DNAJB13, DNAJB14, DNAJB2, DNAJB4, DNAJB5, DNAJB6, DNAJB9, DNAJC1, DNAJC10,
DNAJC11, DNAJC13, DNAJC14, DNAJC15, DNAJC16, DNAJC17, DNAJC18, DNAJC19, DNAJC2, DNAJC21, DNAJC22, DNAJC25, DNAJC25-GNG10, DNAJC27, DNAJC28, DNAJC3, DNAJC30, DNAJC4, DNAJC5, DNAJC5B, DNAJC6, DNAJC7, DNAJC8, DNAL1, DNAL4,
DNALI1, DNASE1, DNASE1L1, DNASE1L2, DNASE1L3, DNASE2, DND1, DNER, DNHD1, DNLZ, DNM1, DNM1L, DNM2, DNM3, DNMBP, DNMT1, DNMT3A, DNMT3B, DNPEP, DNPH1, DNTTIP1, DNTTIP2, DOC2A, DOCK1, DOCK10,
DOCK11, DOCK4, DOCK6, DOCK7, DOCK8, DOCK9, DOHH, DOK1, DOK2, DOK4, DOK7, DOLK, DONSON, DOP1A, DOP1B, DOT1L, DPAGT1, DPCD, DPEP1, DPEP2, DPF1, DPF2, DPF3, DPH1, DPH2,
DPH5, DPH6, DPH7, DPM1, DPP10, DPP3, DPP4, DPP7, DPP8, DPP9, DPPA2, DPT, DPY19L1, DPY19L2, DPY19L3, DPY19L4, DPY30, DPYD, DPYS, DPYSL2, DPYSL3, DPYSL4, DPYSL5, DRAM1, DRAM2,
DRAP1, DRAXIN, DRC1, DRC10, DRC12, DRC3, DRC4, DRC5, DRC8, DRC9, DRD1, DRD2, DRD3, DRD4, DRG1, DRG2, DRGX, DRP2, DSC2, DSC3, DSCAML1, DSCC1, DSE, DSEL, DSG1,
DSG2, DSG3, DSN1, DSP, DST, DSTN, DSTYK, DTD1, DTHD1, DTL, DTNA, DTNB, DTNBP1, DTWD1, DTWD2, DTX1, DTX3, DTX3L, DTX4, DTYMK, DUOX1, DUOXA1, DUS2, DUS3L, DUS4L,
DUSP1, DUSP10, DUSP11, DUSP12, DUSP13B, DUSP14, DUSP15, DUSP16, DUSP18, DUSP2, DUSP22, DUSP23, DUSP26, DUSP28, DUSP3, DUSP4, DUSP5, DUSP6, DUSP7, DUSP8, DUSP9, DUT, DVL1, DVL2, DVL3
